# autosomal dominant auditory neuropathy 3

Organism: Homo sapiens
Source: Rat Genome Database disease ontology annotations
Evidence codes: IAGP association of genotype and phenotype

An autosomal dominant nonsyndromic deafness characterized by progressive hearing loss with inability to discriminate speech but preserved sensitivity to sound, preservation of outer hair cell function and abnormal or absent auditory brainstem responses and that has material basis in heterozygous mutation in the TMEM43 gene on chromosome 3p25.1.

Genes annotated directly (1):
- TMEM43 (transmembrane protein 43): IAGP from OMIM; IAGP from ClinVar PMID:18230648; IAGP from ClinVar PMID:21214875; 5 more

Identifier: DOID:0112373
Synonyms: AUNA3
Parent terms: is a autosomal dominant nonsyndromic deafness; is a Auditory Neuropathy
